Organism: Homo sapiens
Source: ChEA3 tissue library, muscle
Content: genes co-expressed with the factor in samples of this tissue

Co-expressed genes (300):
TBX1, TMEM52, PRSS56, ZNF784, CACNG6, SH2B2, MACROD1, DHPS, CTDNEP1, LBX1, GAMT, FXYD1, CACNG1, ATP5F1D, COX6A2, NKAIN1, ZNF865, MAP2K7, SLC2A4RG, LRRC20, TMEM143, UBALD2, TMEM201, SCN1B, FOXO4,
FAM50B, CIMAP1D, DVL1, PPP1R1A, QDPR, KBTBD13, FITM1, AVPR2, DYRK1B, MAF1, WDR62, TCF15, SMDT1, PTGDR2, LSM14B, CARM1, FHL3, RSAD1, RTN2, CHRNA10, SGCA, ZNF524, DUSP26, ZNF853, ZNF579,
ARX, HOXC9, ENDOG, GTPBP6, PPM1J, C19orf47, CLYBL, GDF1, MRPL38, CMBL, JSRP1, FASTK, STAC3, SOX18, PLPP7, DECR2, IMPA2, TMEM233, ASB10, ZNF358, TAL2, RGMA, MESP1, LMO1, ST3GAL3,
CPTP, ACTA1, SIRT3, DYNLL2, KCNJ12, DMTN, CIMIP2B, ASB12, MYPOP, UPK3A, SYPL2, USF2, ACADS, PROB1, MAP6D1, DEXI, TRIM50, STK25, ATG4D, NUDT8, MRPS24, SPATA2, IFRD2, CNKSR1, PHYH,
HOXC10, TNNC2, LRRC14B, ADSS1, UBAC1, STBD1, DBNDD2, ATP23, ORAI1, MAMSTR, MDH2, PLAAT1, ECH1, FAM89B, BCL7B, PGP, ALKBH7, CDNF, LDHD, CUEDC1, PIP4K2B, HEXD, NLRX1, PEX5, SLC24A3,
NEURL1, REPIN1, SDR39U1, RPIA, HDAC11, CA4, GPIHBP1, FAM78B, EN1, FBRSL1, FHOD1, UCKL1, GOT2, OXA1L, GRK2, MYLK2, HADH, CRAT, PEBP4, C6orf136, DBNDD1, MFNG, TM6SF1, TMOD4, CBX7,
ACHE, RPP25L, DUSP28, SEMA6C, KANK3, SAMM50, SLC25A11, PNMT, PDCD2L, PABPC4, NT5M, TMEM38A, TLE1, VPS4A, SSU72, SPSB3, COX4I2, TMEM11, DENND4B, DNASE1L1, KCNA7, KEAP1, TRIM7, AIMP2, DHRS7C,
COQ9, TESK1, MVB12B, SHISA4, NOL3, ILRUN, KLHL38, TECR, BTBD6, RILP, TADA2B, FRS3, ECHS1, PRKACA, TLE5, MAP3K10, MAOB, GMPR, HIF1AN, UCK1, RP11-730A19.9, SRRD, HJV, ZNF511, ASB16,
CFAP46, DUSP13B, RNF157, UBQLN4, BAG1, D2HGDH, PLA2G4F, TCEA3, TEF, SLC35A4, ZC3HC1, CHCHD10, COBL, UBE2D4, PERM1, PTGES3L, PDK2, SRPK3, MEF2D, RPL3L, TSPAN7, PTP4A3, AURKAIP1, HOXA10, PGAM2,
ESRRA, TLE2, XTBD1, PPP3CB, UBE2B, NPEPL1, EMC6, CYC1, MRPL16, RXRA, DUSP29, FBXW4, ST6GALNAC2, KCNS3, S100A1, RAMP1, SLC29A2, MYOZ3, PDE4A, ARAF, GID4, ALDH4A1, ANKRD23, IPO13, SNRNP25,
CLEC14A, DNAJB6, LSM10, AGMAT, GPT, CARNS1, MECR, PWWP2B, EEF1A2, COQ3, NDUFB10, TSFM, FUZ, TAF4, C22orf39, CERS1, CDK11B, EIF3J, LIPT2, FBP2, C11orf71, GPT2, TNNI2, NMNAT3, LSMEM1,
CCDC97, HOXA7, KLF14, UBL4A, TMEM150A, NDUFS2, POPDC3, POLR2J, ACADVL, NOTUM, HIGD1B, KLHDC3, COX5A, ALDH5A1, LIN7B, PHKG1, FXN, FZD9, RNF10, SCN4B, THAP7, EIF2B5, KCNT1, PREP, CACNB1

Transcription factor: PITX3 (paired like homeodomain 3)
